Organism: Homo sapiens
Source: KEA3, GTEx.coexp library
Content: genes co-expressed with the kinase across GTEx samples

Co-expressed genes (300):
ZNF541, RBM44, LIN28B, SUPT5H, MAGEB16, BUD23, MAGEA6, INCA1, RBMXL3, GGA1, VCX2, MAGEB4, BRD8, MAGEC2, SUSD3, TSPYL5, CCDC150, MIR202HG, GPR137, CCDC157, ACTL8, MAGEA4, MAGEA3, MYO7A, LINC01609,
DMRTB1, KRABD1, LINC02116, FBXO21, ILDR2, LUZP4, LINC01606, EPPIN, C9orf43, CCNB3, PRR20G, TSPY1, TEX30, DCAF8L1, HMGN5, SCAND3, SEPTIN14, XAGE5, EID3, DDX43, KASH5, CCDC172, MOV10L1, RAD9B, SPO11,
SPATA31C1, TSPYL6, SLC25A31, CT55, HLTF, NXF4, MAGEB3, ASZ1, CCDC74A, MAGEB18, KCTD19, TDRG1, ZPBP2, WDR62, OTUD6A, DCAF4L2, LINC01647, TKTL1, RBM46, TUBB4B, DEFB123, SUGP2, SDK2, MEIOC, ZCWPW1,
CCDC87, TDRD12, DMRT1, PIWIL2, TFDP3, PNMA6E, LINC01203, ANKRD31, KIF24, UBR4, FAM9A, ZNF560, TOMM34, ZNF473, PAGE2, ATXN2L, RAD51AP2, TRPC5OS, KIAA1210, C2orf78, REEP6, TEX19, DCAF8L2, PHF8, WDR87,
SSX1, FOXR2, SYCP2, FAM133A, FATE1, NPAP1, RHOXF2B, MAGEB6, HORMAD2, SAP130, PRND, TEX101, HENMT1, STKLD1, RNF17, LINC01511, MAGEA10, NXF3, PRAME, ATF7IP2, PRR23A, MAGEB1, TAF7L, SBNO1, SLC9C2,
STK31, FRMPD1, H2BC1, TCAM1P, PHF7, VCX3A, TSNAXIP1, REDIC1, MAJIN, RBMY2FP, MEIOSIN, IFI27L1, FMR1NB, C5orf47, ESX1, PRR19, ABCA17P, DNAH14, PPP4R3C, KCNK13, HSF2BP, MAGEB10, SYNGR4, DEFB119, LINC01947,
KDM5B, GSC2, DCAF4L1, POMT2, CMTR1, CCDC158, PSMA8, MEX3B, SPDYA, CCDC73, CITED1, MAGEA11, TRIM71, IFT88, STAG3, ANKRD42, AP2A1, PRSS38, LINC01206, SPATA31C2, C1orf146, DPEP3, GDPD4, DMRTC2, SYCP1,
SHOC1, CHEK2P2, TGIF2LY, LINC01019, TDRD1, MEIOB, ADAD2, KDM4D, LINC00879, DNAJC5G, CTCFL, LINC02096, MAGEC1, SPATA22, SYCP3, RBMY1E, FAM236D, HSD17B3, NUDT10, DPPA2, TBX22, PASD1, LINC00564, RNASE1, POLR2A,
BAGE2, SYCE1, IFT122, SMARCA1, MAGEA12, DBF4B, FTHL17, RGS22, LINC01419, CHODL, FBXO15, PTGDS, SAGE1, PAGE5, MAEL, DAZL, ASB9, ISYNA1, HSF5, INHA, SLC6A10P, LINC01087, SMC1B, NANOS2, PRR23B,
OOSP2, PTPRVP, RAD17, DCAF12L1, COX6B2, PAGE1, LINC01692, PRRC2A, SRRM2-AS1, LINC01030, ANKRD18A, NUDT11, WFDC6, PRDM9, ANHX, IHO1, PRDM7, CT47B1, EZHIP, FOXR1, TPRX1, CENPS, RBMXL2, SSX3, MAGEB2,
DPPA4, BTBD18, TDRD5, DDX4, NR6A1, FKBP6, SERPINA5, MED15P9, FBXO47, TEX15, MORC1, MROH8, ESPN, EXD1, PPM1G, SRRT, TERB1, TTC21A, C19orf84, HERC5, FOXN4, SLC7A4, NUP210L, MAGEA1, TRIM60,
GLB1L, LINC01148, GSTM3, TOPAZ1, RTL9, KEL, TEX14, GDF9, SLC52A3, CFAP144P1, ZNF729, CETN3, BBX, C18orf63, NAA11, ZNF711, HORMAD1, TMX4, KDM1A, GLUD2, RHOXF2, C1orf141, CST9L, TSPY10, TSPY2

Kinase: WNK3 (WNK lysine deficient protein kinase 3)
